Organism: Gallus gallus
Source: Gene Ontology annotations
Aspect: biological process
Evidence codes: IEA electronic annotation

Genes annotated directly: involved in, IEA (6):
BMP4, BMPR1A, BMPR2, HES1, NOG, TGFB2

GO term: pharyngeal arch artery morphogenesis
The process in which the anatomical structures of a pharyngeal arch artery is generated and organized. The pharyngeal arch arteries are a series of six paired embryological vascular structures, the development of which give rise to several major arteries, such as the stapedial artery, the middle meningeal artery, the internal carotid artery and the pulmonary artery.
Identifier: GO:0061626
Parent terms: is a artery morphogenesis; part of pharyngeal system development
